Phenotype: increased sacral vertebrae number
Species: Mus musculus
Database: Mouse Genome Informatics, Mammalian Phenotype annotations of single-gene genotypes
Description: increase of any or all of the bony segments of the spine located posterior to the lumbar vertebrae and anterior to the caudal vertebrae
Identifier: MP:0010101
Parent terms: is a abnormal sacral vertebrae morphology; is a increased vertebrae number

Genes whose perturbation gives this phenotype (22):
- Arl4d (ADP-ribosylation factor-like 4D): Arl4d<tm1a(EUCOMM)Wtsi>/Arl4d<tm1a(EUCOMM)Wtsi>
- Asxl1 (ASXL transcriptional regulator 1): Asxl1<tm1a(EUCOMM)Wtsi>/Asxl1<+>
- Brdt (bromodomain, testis-specific): Brdt<tm1a(EUCOMM)Wtsi>/Brdt<tm1a(EUCOMM)Wtsi>
- Cpap (centrosome assembly and centriole elongation protein): Cpap<tm1a(EUCOMM)Wtsi>/Cpap<tm1a(EUCOMM)Wtsi>
- Dscc1 (DNA replication and sister chromatid cohesion 1): Dscc1<tm1a(KOMP)Wtsi>/Dscc1<tm1a(KOMP)Wtsi>
- Dusp4 (dual specificity phosphatase 4): Dusp4<tm1a(EUCOMM)Wtsi>/Dusp4<tm1a(EUCOMM)Wtsi>
- Efna1 (ephrin A1): Efna1<tm1a(EUCOMM)Wtsi>/Efna1<tm1a(EUCOMM)Wtsi>; Efna1<tm1a(EUCOMM)Wtsi>/Efna1<tm1a(EUCOMM)Wtsi> PMID:24652767
- Ezh2 (enhancer of zeste 2 polycomb repressive complex 2 subunit): Ezh2<tm1a(EUCOMM)Wtsi>/Ezh2<+>
- Gsk3a (glycogen synthase kinase 3 alpha): Gsk3a<tm1a(EUCOMM)Wtsi>/Gsk3a<tm1a(EUCOMM)Wtsi>
- Kat14 (lysine acetyltransferase 14): Kat14<tm1a(KOMP)Wtsi>/Kat14<tm1a(KOMP)Wtsi>
- Kmt5b (lysine methyltransferase 5B): Kmt5b<tm1a(KOMP)Wtsi>/Kmt5b<+>
- Mta1 (metastasis associated 1): Mta1<tm1a(EUCOMM)Wtsi>/Mta1<tm1a(EUCOMM)Wtsi>
- Pex3 (peroxisomal biogenesis factor 3): Pex3<tm1a(EUCOMM)Wtsi>/Pex3<tm1a(EUCOMM)Wtsi>
- Polr1e (polymerase (RNA) I polypeptide E): Polr1e<tm1a(KOMP)Wtsi>/Polr1e<+>
- Prmt2 (protein arginine N-methyltransferase 2): Prmt2<tm1a(EUCOMM)Wtsi>/Prmt2<tm1a(EUCOMM)Wtsi>
- Prmt3 (protein arginine N-methyltransferase 3): Prmt3<tm1a(EUCOMM)Wtsi>/Prmt3<+>
- Sgo1 (shugoshin 1): Sgo1<tm1a(EUCOMM)Wtsi>/Sgo1<+>
- Spns2 (SPNS lysolipid transporter 2, sphingosine-1-phosphate): Spns2<tm1a(KOMP)Wtsi>/Spns2<tm1a(KOMP)Wtsi>
- St18 (suppression of tumorigenicity 18): St18<tm1a(KOMP)Wtsi>/St18<tm1a(KOMP)Wtsi>
- Stx8 (syntaxin 8): Stx8<tm2a(EUCOMM)Wtsi>/Stx8<tm2a(EUCOMM)Wtsi>
- Trmt10a (tRNA methyltransferase 10A): Trmt10a<tm1a(EUCOMM)Wtsi>/Trmt10a<tm1a(EUCOMM)Wtsi>
- Usp42 (ubiquitin specific peptidase 42): Usp42<tm2a(EUCOMM)Wtsi>/Usp42<tm2a(EUCOMM)Wtsi>
